Curated Gene Ontology annotations of one organism
Evidence codes: ISS sequence or structural similarity

mitochondrial inner membrane (cellular component, GO:0005743)
- MT-CYB (Cytochrome b): located in, ISS

Organism: Sorex mirabilis
